# TG(18:1(11Z)/20:4(5Z,8Z,11Z,14Z)/22:1(13Z))

Organism: Homo sapiens
Source: Harmonizome dataset HMDB Metabolites of Enzymes
Set type: metabolite
Association: protein-metabolite associations by manual literature curation
Measurement: association by literature curation

Genes (34):
APOA1 APOA4 APOA5 APOB APOC3 APOE CD36 CEL CES1 CETP CPT1A CPT1B CPT2 DGAT1 DGAT2 LIPA LIPC LIPE LIPF LIPG LPL MGLL MOGAT1 MOGAT2 MOGAT3
MTTP P4HB PLB1 PNLIP PNLIPRP1 PNLIPRP2 PNPLA3 PNPLA4 SLC27A1

Link: http://www.hmdb.ca/metabolites/HMDB49475
